P0
Caenorhabditis elegans, WormBase anatomy annotations

Single cell zygote

Identifier: WBbt:0004422
Parent terms: is a germline blastomere

Genes expressed here (30):
- mex-3 (Growth-regulating factor;K Homology domain-containing protein): WBPaper00002572
- apx-1 (Anterior pharynx in excess protein 1;Delta-like protein;EGF-like domain-containing protein): WBPaper00002479
- skn-1 (BZIP domain-containing protein;Protein skinhead-1): WBPaper00001785
- gpa-16 (Guanine nucleotide-binding protein alpha-16 subunit): WBPaper00005822; WBPaper00026807
- par-1 (Serine/threonine-protein kinase par-1): WBPaper00002189
- pal-1 (Homeobox protein pal-1): WBPaper00002573
- plp-1 (Transcriptional activator plp-1): WBPaper00032400
- ooc-5 (Torsin-like protein): WBPaper00005005
- pie-1 (Pharynx and intestine in excess protein 1): WBPaper00002527; WBPaper00003175; WBPaper00004304
- oma-1 (CCCH-type zinc finger protein oma-1): WBPaper00005930; WBPaper00005198
- gld-1 (Female germline-specific tumor suppressor gld-1): WBPaper00002610
- era-1 (Embryonic mRna (mRNA) Anterior): partial, WBPaper00046598
- mbk-2 (Dual specificity tyrosine-phosphorylation-regulated kinase mbk-2): WBPaper00028588
- mip-2 (HTH OST-type domain-containing protein): WBPaper00061596
- sun-1 (Sun domain-containing protein 1): WBPaper00006526
- par-2 (RING-type domain-containing protein): WBPaper00002581
- spn-4 (RRM domain-containing protein): WBPaper00005822
- mes-3 (Polycomb protein mes-3): WBPaper00005019
- wrm-1 (Armadillo repeat-containing protein wrm-1): WBPaper00026736
- oma-2 (CCCH-type zinc finger protein oma-2): WBPaper00005198; WBPaper00005930
- nos-2 (Nanos-type domain-containing protein): WBPaper00003762
- par-6 (Partitioning defective protein 6): WBPaper00003385
- scc-1 (Sister chromatid cohesion protein 1): WBPaper00005937
- mrg-1 (Mortality factor related protein 1): WBPaper00028985
- ooc-3 (Chloride channel CLIC-like protein 1): WBPaper00004183
- mex-1 (C3H1-type domain-containing protein): WBPaper00002661
- dnc-1 (Dynactin subunit 1;Dynein associated protein domain-containing protein): WBPaper00003225
- par-3 (PDZ domain-containing protein;Partitioning defective protein 3): WBPaper00002346
- klp-16 (Kinesin motor domain-containing protein): WBPaper00003965
- mip-1 (HTH OST-type domain-containing protein): WBPaper00061596
